Organism: Homo sapiens
Source: Harmonizome dataset HMDB Metabolites of Enzymes
Set type: metabolite
Association: protein-metabolite associations by manual literature curation
Measurement: association by literature curation

Genes (34):
- LIPF (lipase F, gastric type)
- PLB1 (phospholipase B1)
- MTTP (microsomal triglyceride transfer protein)
- PNLIPRP2 (pancreatic lipase related protein 2 (gene/pseudogene))
- APOA5 (apolipoprotein A5)
- CPT2 (carnitine palmitoyltransferase 2)
- CPT1A (carnitine palmitoyltransferase 1A)
- CPT1B (carnitine palmitoyltransferase 1B)
- PNLIPRP1 (pancreatic lipase related protein 1)
- PNPLA3 (patatin like domain 3, 1-acylglycerol-3-phosphate O-acyltransferase)
- CEL (carboxyl ester lipase)
- P4HB (prolyl 4-hydroxylase subunit beta)
- MOGAT2 (monoacylglycerol O-acyltransferase 2)
- PNLIP (pancreatic lipase)
- MGLL (monoglyceride lipase)
- CETP (cholesteryl ester transfer protein)
- LIPG (lipase G, endothelial type)
- DGAT2 (diacylglycerol O-acyltransferase 2)
- LIPE (lipase E, hormone sensitive type)
- APOE (apolipoprotein E)
- APOA1 (apolipoprotein A1)
- MOGAT1 (monoacylglycerol O-acyltransferase 1)
- APOC3 (apolipoprotein C3)
- CD36 (CD36 molecule (CD36 blood group))
- LIPC (lipase C, hepatic type)
- LPL (lipoprotein lipase)
- DGAT1 (diacylglycerol O-acyltransferase 1)
- LIPA (lipase A, lysosomal acid type)
- MOGAT3 (monoacylglycerol O-acyltransferase 3)
- SLC27A1 (solute carrier family 27 member 1)
- APOB (apolipoprotein B)
- PNPLA4 (patatin like domain 4, phospholipase and triacylglycerol lipase)
- APOA4 (apolipoprotein A4)
- CES1 (carboxylesterase 1)

Gene set: TG(18:3(6Z,9Z,12Z)/20:3(5Z,8Z,11Z)/20:3n6)
Link: http://www.hmdb.ca/metabolites/HMDB53015
